Schizophrenia and other psychotic disorders
Homo sapiens, Enrichr library PheWeb 2019

Set type: genes mapped to variants associated with a trait
Resource: http://pheweb.sph.umich.edu/

Genes (17):
ACBD5, AMPH, BHLHE40, CADM1, DCLK3, EPM2A, FBXO30, GRM1, GUCA1C, IFTAP, LATS2, MORC1, NCALD, PIK3R1, RGS18, SAP18, SHPRH
